Cyclin-dependent kinase 3 (CDK3)
Therapeutic Target Database, clinical trial target

Gene: CDK3
Synonyms: Cyclindependent kinase 3; Cell division protein kinase 3; CDKN3
Class: Kinase
EC number: EC 2.7.11.22
Function: Interacts with CCNC/cyclin-C during interphase. Phosphorylates histone H1, ATF1, RB1 and CABLES1. ATF1 phosphorylation triggers ATF1 transactivation and transcriptional activities, and promotes cell proliferation and transformation. CDK3/cyclin-C mediated RB1 phosphorylation is required for G0-G1 transition. Promotes G1-S transition probably by contributing to the activation of E2F1, E2F2 and E2F3 in a RB1-independent manner. Serine/threonine-protein kinase that plays a critical role in the control of the eukaryotic cell cycle; involved in G0-G1 and G1-S cell cycle transitions.

Drugs by highest clinical status
Phase 1: RGB-286638 (inhibitor)
Patented: PMID26161698-Compound-17 (inhibitor); Nitrogen mustard derivative 1 (inhibitor); Oxazolyl methylthiothiazole derivative 1 (inhibitor)
